fatty acid elongation
Danio rerio, Gene Ontology annotations

The elongation of a fatty acid chain by the sequential addition of two-carbon units.

Identifier: GO:0030497
Parent terms: is a fatty acid biosynthetic process
Child terms with annotated genes: fatty acid elongation, saturated fatty acid (5); fatty acid elongation, unsaturated fatty acid (5)
Aspect: biological process
Evidence codes: IBA biological aspect of ancestor; IMP mutant phenotype; ISS sequence or structural similarity

Genes annotated directly (4):
- elovl6 (ELOVL fatty acid elongase 6): acts upstream of or within, IMP PMID:32325903
- hacd1 (3-hydroxyacyl-CoA dehydratase 1): involved in, IBA
- hacd3 (3-hydroxyacyl-CoA dehydratase 3): involved in, ISS; IBA
- hacd4 (3-hydroxyacyl-CoA dehydratase 4): involved in, IBA

Further genes annotated to more specific terms (4):
- elovl7a (ELOVL fatty acid elongase 7a)
- elovl1b (ELOVL fatty acid elongase 1b)
- elovl2 (ELOVL fatty acid elongase 2)
- elovl8b (ELOVL fatty acid elongase 8b)
